Gene list: WEE2-AS1
Species: Homo sapiens
Database: Enrichr library lncHUB lncRNA Co-Expression
Set type: genes whose expression correlates most with the named gene across public RNA-seq samples
Resource: https://amp.pharm.mssm.edu/lnchub/

Genes (100):
- COA5 (cytochrome c oxidase assembly factor 5)
- ZNF763 (zinc finger protein 763)
- NEK11 (NIMA related kinase 11)
- EFHC1 (EF-hand domain containing 1)
- ZNF84 (zinc finger protein 84)
- ZNF596 (zinc finger protein 596)
- ING4 (inhibitor of growth family member 4)
- DNAI4 (dynein axonemal intermediate chain 4)
- CDKL3 (cyclin dependent kinase like 3)
- LRRC27 (leucine rich repeat containing 27)
- MDH1B (malate dehydrogenase 1B)
- TCEA2 (transcription elongation factor A2)
- BRD3OS (BRD3 opposite strand)
- VCF2 (VCP nuclear cofactor family member 2)
- ZMYND12 (zinc finger MYND-type containing 12)
- LCA5L (lebercilin LCA5 like)
- STK36 (serine/threonine kinase 36)
- ATAT1 (alpha tubulin acetyltransferase 1)
- FUZ (fuzzy planar cell polarity protein)
- ZNF415 (zinc finger protein 415)
- PJVK (pejvakin)
- FBXO15 (F-box protein 15)
- ZNF610 (zinc finger protein 610)
- IFT70B (intraflagellar transport 70B)
- VPS37D (VPS37D subunit of ESCRT-I)
- CTXN1 (cortexin 1)
- FAM187A (family with sequence similarity 187 member A)
- SMARCD3 (SWI/SNF related BAF chromatin remodeling complex subunit D3)
- OSGEPL1 (O-sialoglycoprotein endopeptidase like 1)
- RABL2A (RAB, member of RAS oncogene family like 2A)
- ZFP2 (ZFP2 zinc finger protein)
- GET1 (guided entry of tail-anchored proteins factor 1)
- CZIB (CXXC motif containing zinc binding protein)
- CHST10 (carbohydrate sulfotransferase 10)
- ZNF835 (zinc finger protein 835)
- CASTOR3P (CASTOR family member 3, pseudogene)
- ZBED11 (zinc finger BED-type containing 11)
- IFT22 (intraflagellar transport 22)
- ANKRD6 (ankyrin repeat domain 6)
- NME5 (NME/NM23 family member 5)
- ZNF853 (zinc finger protein 853)
- C20orf96 (chromosome 20 open reading frame 96)
- DNALI1 (dynein axonemal light intermediate chain 1)
- DALRD3 (DALR anticodon binding domain containing 3)
- MSI1 (musashi RNA binding protein 1)
- ID4 (inhibitor of DNA binding 4)
- ZNF862 (zinc finger protein 862)
- KLHDC9 (kelch domain containing 9)
- CCDC30 (coiled-coil domain containing 30)
- FAM181A (family with sequence similarity 181 member A)
- SRGAP3 (SLIT-ROBO Rho GTPase activating protein 3)
- ZSCAN26 (zinc finger and SCAN domain containing 26)
- NPAS3 (neuronal PAS domain protein 3)
- ZSCAN1 (zinc finger and SCAN domain containing 1)
- ENKUR (enkurin, TRPC channel interacting protein)
- ZNF425 (zinc finger protein 425)
- ANKRD13C-DT (ANKRD13C divergent transcript)
- ZNF625-ZNF20 (ZNF625-ZNF20 readthrough (NMD candidate))
- DCAKD (dephospho-CoA kinase domain containing)
- CSTPP1 (centriolar satellite-associated tubulin polyglutamylase complex regulator 1)
- NPHP1 (nephrocystin 1)
- ZNF709 (zinc finger protein 709)
- PATZ1 (POZ/BTB and AT hook containing zinc finger 1)
- NFIA (nuclear factor I A)
- LIAT1 (ligand of ATE1)
- ZNF559-ZNF177 (ZNF559-ZNF177 readthrough)
- ZNF843 (zinc finger protein 843)
- ETFBKMT (electron transfer flavoprotein subunit beta lysine methyltransferase)
- TTLL9 (tubulin tyrosine ligase like 9)
- FAM229B (family with sequence similarity 229 member B)
- WBP1 (WW domain binding protein 1)
- FZD3 (frizzled class receptor 3)
- ZKSCAN7 (zinc finger with KRAB and SCAN domains 7)
- SPATA6 (spermatogenesis associated 6)
- TTC21A (tetratricopeptide repeat domain 21A)
- UBE2D4 (ubiquitin conjugating enzyme E2 D4)
- ZNF627 (zinc finger protein 627)
- ZNF3 (zinc finger protein 3)
- RFX4 (regulatory factor X4)
- CDK20 (cyclin dependent kinase 20)
- TCTN1 (tectonic family member 1)
- WDR93 (WD repeat domain 93)
- IQCK (IQ motif containing K)
- EMX2 (empty spiracles homeobox 2)
- TMEM231 (transmembrane protein 231)
- ZNF20 (zinc finger protein 20)
- ZNF429 (zinc finger protein 429)
- SALL2 (spalt like transcription factor 2)
- IFT46 (intraflagellar transport 46)
- SPAG8 (sperm associated antigen 8)
- GTF2IRD2 (GTF2I repeat domain containing 2)
- MORN2 (MORN repeat containing 2)
- DNAAF19 (dynein axonemal assembly factor 19)
- CCDC160 (coiled-coil domain containing 160)
- GTF2IRD2B (GTF2I repeat domain containing 2B)
- OSCP1 (organic solute carrier partner 1)
- ZNF177 (zinc finger protein 177)
- HSD11B1L (hydroxysteroid 11-beta dehydrogenase 1 like)
- ATPAF1 (ATP synthase mitochondrial F1 complex assembly factor 1)
- WEE2 (WEE2 oocyte meiosis inhibiting kinase)
